Diseases Of Signal Transduction By Growth Factor Receptors And Second Messengers R-HSA-5663202
Homo sapiens, Enrichr library Reactome 2022

Set type: genes taking part in a curated pathway
Resource: https://reactome.org/download-data

Genes (424):
ADAM10, ADAM17, AGGF1, AGK, AGTRAP, AKAP9, AKT1, AKT1S1, AKT2, AKT3, ALK, AMER1, AP3B1, APBB1IP, APH1A, APH1B, ARAF, AREG, ARRB1, ARRB2, ATG7, ATIC, AXIN1, BAD, BAG4,
BCL11A, BCL2A1, BCL2L1, BCL2L11, BIN2, BIRC6, BRAF, BTC, CALM1, CAMK2A, CAMK2B, CAMK2D, CAMK2G, CARS1, CASP9, CBL, CCNC, CD19, CD28, CD80, CD86, CDC37, CDK8, CDKN1A, CDKN1B,
CEBPB, CEP43, CHUK, CLCN6, CLSTN1, CLTC, CNKSR1, CNKSR2, CNTRL, CPSF6, CREB1, CREBBP, CSK, CSNK1A1, CTBP1, CTBP2, CTNNB1, CUL1, CUX1, DCTN1, DERL2, DHH, DKK1, DKK2, DKK4,
DLL1, DLL4, DUSP10, DUSP16, DUSP6, DUSP7, DUSP8, DUSP9, EEF1G, EGF, EGFR, EIF2AK3, EML4, EP300, EPGN, ERBB2, ERBB3, ERBB4, ERBIN, EREG, ERLEC1, ERLIN2, ESR1, ESR2, ESRP1,
ETV6, FAM114A2, FAM131B, FBXW7, FGA, FGB, FGF1, FGF10, FGF13, FGF16, FGF17, FGF18, FGF19, FGF20, FGF22, FGF23, FGF3, FGF4, FGF5, FGF6, FGF7, FGF8, FGF9, FGFR1, FGFR1OP2,
FGFR2, FGFR3, FGFR4, FGG, FIP1L1, FKBP1A, FLT3, FLT3LG, FN1, FOXO1, FOXO3, FOXO4, FOXO6, FRS2, FRS3, FXR1, FYN, FZD4, FZD6, FZD8, GAB2, GATD3, GCC2, GOLGA4, GOLGB1,
GRB2, GSK3A, GSK3B, GTF2F1, GTF2F2, HBEGF, HDAC1, HDAC10, HDAC11, HDAC2, HDAC3, HDAC4, HDAC5, HDAC6, HDAC7, HDAC8, HDAC9, HES5, HEY1, HEY2, HEYL, HHAT, HIP1, HRAS, HSP90AA1,
ICOS, IHH, IQGAP1, IRS1, IRS2, ITGA2B, ITGB3, JAG1, JAG2, JAK2, KANK1, KAT2A, KAT2B, KDM7A, KDR, KIAA1549, KIF5B, KIT, KITLG, KL, KLB, KLC1, KREMEN1, KREMEN2, KSR1,
KSR2, LCK, LMNA, LMO7, LONP1, LRP5, LRP6, LRRFIP1, LYN, MAML1, MAML2, MAML3, MAMLD1, MAP2K1, MAP2K2, MAP3K11, MAPK1, MAPK3, MAPKAP1, MARK3, MDM2, MECP2, MIB1, MIB2, MLST8,
MPRIP, MRAS, MSN, MTOR, MYC, MYH9, MYO18A, NCBP1, NCBP2, NCOR1, NCOR2, NCSTN, NEURL1, NEURL1B, NF1, NOTCH1, NOX4, NPM1, NR4A1, NRAS, NRG1, NRG2, NRG3, NRG4, OS9,
PAPSS1, PDGFA, PDGFB, PDGFRA, PDGFRB, PDPK1, PEBP1, PHB1, PIGU, PIK3AP1, PIK3CA, PIK3CB, PIK3R1, PIK3R2, PIK3R3, PLCG1, POLR2A, POLR2B, POLR2C, POLR2D, POLR2E, POLR2F, POLR2G, POLR2H, POLR2I,
POLR2J, POLR2K, POLR2L, PORCN, PPFIBP1, PPM1B, PPP1CB, PPP1CC, PPP2CA, PPP2CB, PPP2R1A, PPP2R1B, PPP2R5A, PPP2R5B, PPP2R5C, PPP2R5D, PPP2R5E, PRKAR1A, PROC, PRR5, PSEN1, PSEN2, PSENEN, PSMA1, PSMA2,
PSMA3, PSMA4, PSMA5, PSMA6, PSMA7, PSMA8, PSMB1, PSMB10, PSMB11, PSMB2, PSMB3, PSMB4, PSMB5, PSMB6, PSMB7, PSMB8, PSMB9, PSMC1, PSMC2, PSMC3, PSMC4, PSMC5, PSMC6, PSMD10, PSMD11,
PSMD12, PSMD13, PSMD14, PSMD2, PSMD3, PSMD4, PSMD5, PSMD6, PSMD7, PSMD8, PSMD9, PSME1, PSME2, PSME3, PSME4, PSMF1, PTEN, PTPN11, PTPN12, QKI, RAC2, RANBP2, RAP1A, RAP1B, RBPJ,
RBX1, RHOG, RICTOR, RNASE1, RNASE3, RNASEH2A, RNF213, RNF43, RNMT, RPS27A, RPS6, RPS6KB2, RRBP1, SEC31A, SEL1L, SEM1, SHC1, SHH, SHOC2, SKP1, SMAD2, SMAD3, SMAD4, SND1, SNW1,
SOS1, SPRED1, SPRED2, SPRED3, SPTBN1, SQSTM1, SRC, STAT1, STAT3, STAT5A, STAT5B, STRN, SYVN1, TBL1X, TBL1XR1, TCF7L2, TENT4A, TFG, TGFA, TGFB1, TGFBR1, TGFBR2, TLN1, TNKS, TNKS2,
TPM3, TPM4, TPR, TRAK1, TRAT1, TRIM24, TRIP11, TSC2, UBA52, UBB, UBC, VAV1, VCL, VCP, VWF, WDCP, WDR48, WNT3A, YES1, YWHAB, ZC3HAV1, ZC3HC1, ZFYVE9, ZMYM2
